Organism: Gallus gallus
Source: Gene Ontology annotations
Aspect: cellular component
Evidence codes: IEA electronic annotation

Genes annotated directly: part of, IEA (7):
DDX20, MYC, E2F6, ETV3, BIN1, TBX15, A0A8V0YNK0

Further genes annotated to more specific terms (7):
DR1 LIN52 MAX MXI1 MNT LOC107050177 CTNNB1

GO term: RNA polymerase II transcription repressor complex
A protein complex, located in the nucleus, that possesses activity that prevents or downregulates transcription from a RNA polymerase II promoter.
Identifier: GO:0090571
Parent terms: is a transcription repressor complex; is a nuclear protein-containing complex
Child terms with annotated genes: negative cofactor 2 complex (2); DRM complex (1); Mad-Max complex (3); beta-catenin-ICAT complex (1)
